# MP_ABNORMAL_GLYCEROL_LEVEL

Organism: Mus musculus
Source: MSigDB 2026.2.Mm, Mammalian Phenotype Ontology

abnormal level of trihydroxy sugar alcohols that are precursors for synthesis of triacylglycerols, and of phospholipids and cellular glucose in the liver and adipose tissue; fat catabolism results in the release of glycerol and fatty acids into the bloodstream to be used as an energy source

Members (60):
Acbd5 Actr6 Adck2 Akr1b7 Aqp7 Aqp9 Aspm Bhlhe40 Bscl2 C1qtnf2 Camsap3 Cav1 Cblif Ccdc18 Ces1d Chd7 Cibar1 Clpp Defb14 Dgki Dhtkd1 Dop1b Dusp3 Ecscr Elk4
Entpd1 Epb41l5 Fabp2 G0s2 Gk Glg1 Gsk3a Gys2 Heatr3 Ift25 Klf15 Lgals12 Lgals7 Lipe Lrig3 Mgll Mindy1 Nsun2 P2rx7 P2ry13 Pde3b Pdk4 Plin1 Ptpn11 Rpia
Rpn2 Scube3 Setmar Sidt2 Slc13a5 Thrb Trappc9 Trmt10a Zfp763 Zmym4

Exact source: MP:0003439
